microRNA set: antigen processing and presentation, exogenous lipid antigen via MHC class Ib (GO:0048007)
Species: Homo sapiens
Database: miEAA, GO Annotations indirect mature

microRNAs (39):
- hsa-miR-3929
- hsa-miR-124-3p
- hsa-miR-548x-3p
- hsa-miR-3714
- hsa-miR-4423-5p
- hsa-miR-548d-3p
- hsa-miR-3910
- hsa-miR-548bb-3p
- hsa-miR-8081
- hsa-miR-4478
- hsa-miR-4524a-3p
- hsa-miR-1304-3p
- hsa-miR-548ac
- hsa-miR-548aq-3p
- hsa-miR-548h-3p
- hsa-miR-548am-3p
- hsa-miR-3674
- hsa-miR-5702
- hsa-miR-6832-5p
- hsa-miR-5582-3p
- hsa-miR-335-5p
- hsa-miR-381-3p
- hsa-miR-627-5p
- hsa-miR-4732-5p
- hsa-miR-1182
- hsa-miR-6501-5p
- hsa-miR-4524b-3p
- hsa-miR-548ae-3p
- hsa-miR-3120-3p
- hsa-miR-4477b
- hsa-miR-506-3p
- hsa-miR-4781-3p
- hsa-miR-7856-5p
- hsa-miR-548aj-3p
- hsa-miR-548ah-3p
- hsa-miR-937-5p
- hsa-miR-548z
- hsa-miR-548j-3p
- hsa-miR-744-3p
